Organism: Mus musculus
Source: DoRothEA, low-confidence levels D and E
Confidence scale: A (highest, curated) to E (lowest, predicted from motifs or co-expression)

Confidence E, negative mode of regulation (1):
- Rho (rhodopsin)

Confidence E, positive mode of regulation (577):
Ambra1, Grb14, Snx14, Aqp7, F2, Marchf9, Chd5, Oga, Ugt2a1, Sun1, Nfasc, Tbc1d31, Celf6, Cgref1, Pofut4, Akap19, Sema4b, Pxk, Faim2, Tarbp2, Ldb3, Sult2b1, Krtap12-1, Cyrib, Pip4k2a,
Psmc6, Mdga2, Gbp5, Hp1bp3, Xk, Ddhd1, Rasgef1c, Atad1, Atp12a, Ripor1, Pcdh11x, Cinp, Slain1, Schip1, Macroh2a1, Mycn, Khsrp, Bzw2, Lpar1, Slc26a4, Kat5, Cpxcr1, Naa40, Syne1, Ephb1,
Adss, Rdm1, Fam81b, Hoxc5, Mrgpra2a, Lrp4, Isg20, Fhl1, Mrgpra1, Bco1, Mesd, Dleu7, Rs1, Cer1, Gemin5, Klhl14, Slc25a45, Bnip5, Styxl1, Gbp2b, Mrgpra6, Hjv, Mrgpra4, Dnajb4, Sorbs2,
Ppp2r2c, Jdp2, Trmt10c, Sec24d, Msra, Dennd2b, Epb42, Sigmar1, Dennd2a, Slc25a42, Kctd15, Epn2, Best1, Ephx1, Nsd2, Trpc5os, Nsun3, Gon4l, Abcg4, Slc9a7, Ddx42, Creb5, Trpc4ap, Lgr6, Or14j1,
Erg, Krtap5-2, Kank1, Cdipt, Kctd21, Zfp65, Supv3l1, Cacna1a, Ppp2r3a, Colec11, Mea1, Tyrp1, Runx1t1, Rgma, Fdft1, Kcnh4, Irgm1, Pde4c, Klhdc2, Abhd10, Or10j5, Cc2d1a, Dct, Slc14a2, Nr4a3,
Sec22c, Brsk2, Ldoc1, Capn2, Creg2, Artn, Cldn2, Arhgef10l, Tnrc6b, Garin1a, Rbp3, Crem, Zp3, Dhrs4, Abhd18, Mrgpra2b, Enthd1, Mrgpra3, Dab1, Dhfr, Sall2, Selenow, Irf3, Prrg3, Cep57,
Zfp668, Mrgprb4, Tmem79, Ncoa1, Taf12, Trim66, Cps1, Lrrfip1, Piwil2, Slc1a7, Ccl9, Myzap, Bdp1, Kifc3, Mtbp, Jade3, Map1s, Pum2, Tmem254, Fzd4, Prkag2, Ppm1a, Atp8b4, Npm3, Nsun4,
Sgcg, Znfx1, Cfap91, Tmc1, Dazap2, Ass1, Krtap10-4, Ptn, Mb, Pcm1, Zfp687, Vsig8, Cldn19, Tti1, Phkb, Trappc9, Hrh1, Aadat, Psmb10, Cluh, Acox1, Baalc, Tmc3, Cntn4, Ahdc1,
Nploc4, Dcst2, Zfp12, Gnat2, Numb, Vwa3a, Specc1l, Cnpy1, Niban1, Kmt2e, Aff3, Pou2f1, Slc39a7, Nhs, Phkg1, Mrgprx2, Gabrr3, Atp11b, Numa1, Dstyk, Cnbd2, Galp, Lipe, Rp1l1, Zdhhc22,
Iqck, Anapc16, Gbp2, Ada, Padi1, Niban3, Fgfr1op2, Timm50, Nek7, Sox6, Scamp5, Zbtb22, Igsf8, Cct6b, Baz2a, Rnf207, Mllt6, Cabp4, Trpc7, Brd4, Atp6v1b1, Plppr1, Nubp1, Ncoa7, Rabl6,
Bbs4, Tnpo2, Trp53tg5, Pde1a, Iqschfp, Fgf17, Appl1, Zfp839, Bbs10, Ola1, Elk4, Ncald, Adgrg4, Mroh8, Bdkrb1, Leng1, Exph5, Erg28, Mark3, Fam76b, Rdh10, Gpr85, Igdcc3, Odf2, Cdkn2b,
Fbxl15, Pla2g5, Acadvl, Nav2, Lama1, Ibtk, Sh3d19, Acox2, Slc26a5, Vgll1, Pex16, Ccl6, Fastkd2, Slc4a4, Scand1, Pik3ip1, Usp53, Tmcc3, Plch1, Gnb5, Ccdc120, Cul9, Ero1a, Vps13b, Ces1d,
Atp13a5, Dync1h1, Tnxb, Zfp189, Atp13a4, Mrgpra9, Alkbh3, Clrn3, Mettl21c, Nbeal2, Il22ra2, Wscd1, Tmem50b, Ube2s, Lax1, Hmx3, Tnmd, Pcdh15, Enpp2, Tmc5, Ces1g, Gabra1, Tmem52b, Tmem59, Ehhadh,
Kcnt2, Lgi3, Tceal8, Wasf3, Zfp141, Tas2r139, Pgpep1l, Zfp719, Fuz, Ccdc88c, Retnla, Krtap27-1, Ccdc12, Sugct, Gorasp2, Cadm2, Nek4, Macrod2, D3Ertd751e, Efcc1, Mast4, Hbq1a, Map3k12, Magi1, Kcnf1,
Lpar3, Sox13, Fxyd2, Aqp11, Nudcd3, Ghrhr, Hbq1b, Ark2c, Cybrd1, Dock11, Ciapin1, Krt40, Tnfsf10, Srpk2, Maff, Tubgcp6, Cyth1, Or5b21, Fxyd6, Mrgprb5, Mdh1b, Rdh12, Sp2, Slc27a5, Senp3,
Dcst1, Slamf9, Chd7, Ankle1, Wfikkn2, BC055324, Rspo2, Baat, Arhgap21, Ces1h, Tor2a, Mrpl35, Ier3, Xpa, Tnip1, Rbm26, Kcnn2, Anks1, St6gal1, Igflr1, Gata4, Nxf2, Hmga1, Slc30a8, Psmd11,
Otud7a, Ccdc85a, Dppa5a, Sybu, Mrpl50, Eef2kmt, Retnlb, Nol4l, Mpv17, Ankrd13a, Gprc5c, Dtx2, Cxcr6, Gcm2, Rab38, Angptl1, Sgms2, Scin, Slc12a6, Ppm1n, Gnas, Rtn2, Slc25a5, Retnlg, Defb13,
Arhgap32, C1qbp, Tmem109, Acaa2, Igtp, Nr2e3, Hddc2, Rpl7, Rassf3, Zmym5, Bcl2l13, Matn1, Mrgprx1, Capns2, Prr5l, Pak3, Tmem121, Cdc50a, S100a8, Ggcx, Srsf5, Ces1c, Zfp84, Cdhr4, Hoxa3,
Kera, Ndufv2, Isl1, Lrrc37a, Ssr2, Abca4, Zfp384, Vdac3, Chrne, Hip1r, Irgm2, Calcr, Fads6, Tbc1d5, Habp2, B020011L13Rik, Ap1s3, Meis1, Donson, Dok6, Ddx60, Kiz, Cdon, Tiparp, Mipol1,
Rpl4, Trappc6b, Grik5, Mrrf, Mrgprb1, Arhgef28, Mapk10, Rxfp1, Prmt1, Cldn18, Dhx33, Galnt11, Bckdha, Cntnap2, Nfx1, Nrl, Dctn1, Cflar, Ensa, Rras2, Tspan8, Plp1, Aqp3, Serpinb12, Spink5,
Bcdin3d, Mrpl32, Or8b8, Dph1, Fcrl2, Pde6b, Adgrf3, Pcdhac2, Pigh, Mrps15, Gigyf1, Catsperb, Ypel2, Tsen15, Mprip, Pprc1, Cacna2d4, Abcb8, Ddx54, Mrps23, Dcx, Rsph14, Mtcl1, Prr16, Ube2z,
Lta4h, Rxrb, Pitrm1, Pex5l, Ubr3, Srsf2, Tnik, Camk1g, Zfp386, Ints13, Ifitm10, Osbpl10, Cdh12, Ces1b, Abcb7, Smg5, Exosc5, Mrgprb8, Calhm2, Slc25a30, Immp2l, Pygl, Mrgprb3, Ciz1, Ninj2,
4930579G24Rik, Chodl, Nipsnap1, Mrgprb2, Nxf7, Fhl2, Srsf1, Grm4, Krtap10-10, Dennd1a, Pla2g4c, Csf3r, Mbnl2, Syne2, Or4k1, Zfp383, Iqcf5, Ccnd2, Ankrd9, Naaladl2, Nt5c3, Fyn, Lcp2, Hmga1b, Mideas,
Rab13, Xrcc4

Transcription factor: Crx (cone-rod homeobox)
